Organism: Homo sapiens
Source: Harmonizome dataset GeneRIF Biological Term Annotations
Set type: biological term
Association: gene-biological term associations from literature-supported statements describing functions of genes
Measurement: association by literature curation

Genes (23):
IL10, NOD2, TP53, TGFA, PRKAA1, IL16, MUC1, PSCA, PTGER4, MMP7, ZBTB20, CDH1, PARP1, XRCC1, NEWENTRY, GHRL, CMA1, XRCC3, LTA, ADD1, TNF, HFE, CD14

Gene list: noncardia
